Organism: Homo sapiens
Source: Enrichr library GTEx Tissues V8 2023
Set type: genes expressed above or below average in a tissue or tissue sample
Resource: https://gtexportal.org/home/

Up-regulated or higher (100):
- CFAP61 (cilia and flagella associated protein 61)
- KLHL30 (kelch like family member 30)
- DUSP13B (dual specificity phosphatase 13B)
- PSMD8 (proteasome 26S subunit, non-ATPase 8)
- BEST3 (bestrophin 3)
- LPIN1 (lipin 1)
- KEAP1 (kelch like ECH associated protein 1)
- FLNC (filamin C)
- NPLOC4 (NPL4 homolog, ubiquitin recognition factor)
- LBX1 (ladybird homeobox 1)
- SOD2 (superoxide dismutase 2)
- TTN (titin)
- FHL3 (four and a half LIM domains 3)
- TRIM63 (tripartite motif containing 63)
- UTP11 (UTP11 small subunit processome component)
- NFE2L1 (NFE2 like bZIP transcription factor 1)
- PSMD4 (proteasome 26S subunit ubiquitin receptor, non-ATPase 4)
- EPS15L1 (epidermal growth factor receptor pathway substrate 15 like 1)
- KPNA1 (karyopherin subunit alpha 1)
- CACNG6 (calcium voltage-gated channel auxiliary subunit gamma 6)
- BRF2 (BRF2 general transcription factor IIIB subunit)
- CYB5R1 (cytochrome b5 reductase 1)
- SPTB (spectrin beta, erythrocytic)
- PSMD11 (proteasome 26S subunit, non-ATPase 11)
- OSBPL11 (oxysterol binding protein like 11)
- CHRNA1 (cholinergic receptor nicotinic alpha 1 subunit)
- MKNK2 (MAPK interacting serine/threonine kinase 2)
- POPDC3 (popeye domain cAMP effector 3)
- JSRP1 (junctional sarcoplasmic reticulum protein 1)
- NEDD4 (NEDD4 E3 ubiquitin protein ligase)
- PSMA7 (proteasome 20S subunit alpha 7)
- RAD23A (RAD23 nucleotide excision repair protein A)
- PFKM (phosphofructokinase, muscle)
- SYPL2 (synaptophysin like 2)
- MRLN (myoregulin)
- ADPRHL1 (ADP-ribosylhydrolase like 1)
- IP6K3 (inositol hexakisphosphate kinase 3)
- KLHL40 (kelch like family member 40)
- PDLIM3 (PDZ and LIM domain 3)
- EGLN1 (egl-9 family hypoxia inducible factor 1)
- ADRM1 (ADRM1 26S proteasome ubiquitin receptor)
- ADSL (adenylosuccinate lyase)
- RYR1 (ryanodine receptor 1)
- KCMF1 (potassium channel modulatory factor 1)
- KCNJ11 (potassium inwardly rectifying channel subfamily J member 11)
- AMFR (autocrine motility factor receptor)
- OBSCN (obscurin, cytoskeletal calmodulin and titin-interacting RhoGEF)
- CLTCL1 (clathrin heavy chain like 1)
- STK25 (serine/threonine kinase 25)
- ASB5 (ankyrin repeat and SOCS box containing 5)
- MYPN (myopalladin)
- P2RX6 (purinergic receptor P2X 6)
- ALPK3 (alpha kinase 3)
- UBFD1 (ubiquitin family domain containing 1)
- ASB12 (ankyrin repeat and SOCS box containing 12)
- FXR2 (FMR1 autosomal homolog 2)
- OPTN (optineurin)
- CACNG1 (calcium voltage-gated channel auxiliary subunit gamma 1)
- DHRS7 (dehydrogenase/reductase 7)
- TBX15 (T-box transcription factor 15)
- PHKA1 (phosphorylase kinase regulatory subunit alpha 1)
- RPUSD4 (RNA pseudouridine synthase D4)
- BIN1 (bridging integrator 1)
- RAPSN (receptor associated protein of the synapse)
- BCL2L13 (BCL2 like 13)
- GLRX (glutaredoxin)
- C19orf47 (chromosome 19 open reading frame 47)
- AIMP2 (aminoacyl tRNA synthetase complex interacting multifunctional protein 2)
- PRKAG3 (protein kinase AMP-activated non-catalytic subunit gamma 3)
- MYH14 (myosin heavy chain 14)
- STAC3 (SH3 and cysteine rich domain 3)
- PROB1 (proline rich basic protein 1)
- PSMC1 (proteasome 26S subunit, ATPase 1)
- CACNB1 (calcium voltage-gated channel auxiliary subunit beta 1)
- MIOS (meiosis regulator for oocyte development)
- UBAC1 (UBA domain containing 1)
- SLC29A2 (solute carrier family 29 member 2)
- MYO18A (myosin XVIIIA)
- ASB2 (ankyrin repeat and SOCS box containing 2)
- TMEM233 (transmembrane protein 233)
- CORO6 (coronin 6)
- RNF123 (ring finger protein 123)
- CHRNB1 (cholinergic receptor nicotinic beta 1 subunit)
- PSMD2 (proteasome 26S subunit ubiquitin receptor, non-ATPase 2)
- ASB8 (ankyrin repeat and SOCS box containing 8)
- PCNT (pericentrin)
- PSMD14 (proteasome 26S subunit, non-ATPase 14)
- SLC22A5 (solute carrier family 22 member 5)
- CLIP1 (CAP-Gly domain containing linker protein 1)
- EYA4 (EYA transcriptional coactivator and phosphatase 4)
- TRIM54 (tripartite motif containing 54)
- PHTF2 (putative homeodomain transcription factor 2)
- USP54 (ubiquitin specific peptidase 54)
- PSMD3 (proteasome 26S subunit, non-ATPase 3)
- MAPK12 (mitogen-activated protein kinase 12)
- CAND2 (cullin associated and neddylation dissociated 2 (putative))
- TRIM72 (tripartite motif containing 72)
- MYO18B (myosin XVIIIB)
- YBX3 (Y-box binding protein 3)
- SQSTM1 (sequestosome 1)

Gene list: Muscle - Skeletal Female 30-39
